GO term: mitochondrion autophagosome adaptor activity
Species: Sus scrofa
Database: Gene Ontology annotations
Description: The binding activity of a molecule that brings together a mitochondrial membrane and an autophagosome membrane during mitophagy.
Identifier: GO:0140580
Synonyms: mitophagy receptor
Parent terms: is a autophagosome-membrane adaptor activity
Aspect: molecular function
Evidence codes: IBA biological aspect of ancestor; IEA electronic annotation

Genes annotated directly (2):
- A0A5G2QRP7: enables, IBA
- BNIP3 (BCL2 interacting protein 3): enables, IBA; IEA
